Organism: Drosophila melanogaster
Source: Alliance of Genome Resources disease annotations
Evidence codes: IEA electronic annotation

Associated genes (1):
- pps (protein partner of snf): implicated via orthology, IEA based on Dido1 (Mmu)

Further genes annotated to more specific terms (11):
- btl (breathless)
- Utx (Utx histone demethylase)
- htl (heartless)
- Nf1 (Neurofibromin 1)
- Tet (Ten-Eleven Translocation (TET) family protein)
- hop (hopscotch)
- Cbl (Cbl proto-oncogene)
- E(z) (Enhancer of zeste)
- Graf (GTPase regulator associated with FAK)
- Ras85D (Ras oncogene at 85D)
- csw (corkscrew)

Disease: myelodysplastic/myeloproliferative neoplasm
A myeloid neoplasm that results in the overproduction of white blood cells.
Identifier: DOID:4972
Synonyms: MDS/MPN; myelodysplastic myeloproliferative cancer; Myelodysplastic-Myeloproliferative Disease; Myelodysplastic-Myeloproliferative Diseases; myelodysplastic syndrome/myeloproliferative neoplasm; myeloproliferative/myelodysplastic syndromes
Parent terms: is a myeloid neoplasm; is a bone marrow disease
Child terms with annotated genes: juvenile myelomonocytic leukemia (6); atypical chronic myeloid leukemia, BCR-ABL1 negative (2); chronic myelomonocytic leukemia (3)
